Organism: Homo sapiens
Source: Harmonizome dataset TargetScan Predicted Conserved microRNA Targets
Set type: microRNA
Association: target gene-microRNA associations predicted using conserved miRNA seed sequences
Measurement: association by computational motif search

Genes (288):
NASP, RRAGB, EIF5A2, ANXA4, GALNT11, TP53INP1, FBN2, CGRRF1, TENT2, NPAT, KIAA0753, CHST11, CLEC3A, PHF8, KIF3A, MPDZ, TMC7, SLMAP, HNRNPR, ACAA2, OSGIN2, N4BP2, ADM, FAM135B, PANK1,
PLEKHA3, TLE4, TM7SF3, RUNX2, UBE2G1, CD59, BICD2, UTP11, TNRC6B, BRWD1, RAVER2, NLK, MFSD8, KHSRP, FAM169A, DSTYK, NSD2, LOX, FNBP1L, CPEB2, SMC6, PRKDC, PGGT1B, ACSL1, NAALADL2,
BMAL1, RAB1A, RCBTB1, MRPL32, RBL2, PPP1R12B, TESMIN, RAF1, FIGN, DNAAF9, UBE2B, IRX6, CEP68, STAT3, GNA13, PAIP1, FLOT1, GRIA3, RILPL1, MDGA2, VSX2, TOP1, NKRF, APLP2, BOC,
ZNF704, FOXP2, NF1, APOBEC4, UBALD2, CCDC184, MSI1, TCF20, CAMKK1, TTC28, PLEKHA8, VEZF1, ZCCHC8, MXD3, NCOA1, TOMM40L, KLC1, TMEM123, SLITRK4, ZNF652, ZNF277, ITGB8, PUS10, COXFA4, LPAR5,
PTGFRN, EBF3, DCAF12, ANKLE2, CBX1, MCM4, GMNN, LBH, SRGAP2, UNK, RBM47, BDNF, EIF2S1, SAT1, PFKFB2, BACH2, BACH1, KPNA1, YPEL1, KDM5B, FAM76B, DIP2C, CACNG7, GM2A, CPEB4,
PGCKA1, DENND5B, AKAP5, ZNF207, RORA, RELA, TRIM28, PCDHA1, PCDHA7, PCDHA8, PCDHA9, PCDHA10, PCDHA6, PCDHA5, PCDHA4, PCDHA2, PCDHA3, PCDHAC1, PCDHA11, PCDHAC2, PCDHA12, PCDHA13, SLC49A4, RBMS3, SLC23A1,
LRRFIP1, STAT5B, PLAA, CCDC125, GRIN3A, CABCOCO1, TRA2B, ZC3H7B, HEATR3, ATAD2B, GNAI3, PKD2, PDCD7, COL4A4, NPPA, NWD1, TMEM260, LPAR1, CHL1, BMPR2, CRKL, FLVCR1, SLC16A6, IRS2, POU2F1,
ADGRB2, ARHGAP26, POLR3F, ADCY1, MAP3K1, IRS1, NEK9, IL6ST, TMEM135, ADGRB3, GPC6, FOXK1, ENOX2, FAM131B, HSPA9, FHIP2A, GID4, GABRB2, SELENOH, ZFAND5, FMO2, UTY, MIPOL1, BEST1, ZFP36L2,
NABP2, ADAMTSL1, NPAS3, KDM6A, PARP11, CDC42SE2, NOVA1, CDIN1, OXSR1, FZD7, PDE4D, MAPRE2, ETS1, CNBP, DIS3, ZNF322, ATP2B2, SEMA3E, EDA, FGF9, CCSER2, PPP1R16B, KCTD20, KLF12, KDM5C,
PLCXD3, FRS2, PTGFR, RBBP9, CCDC141, RAPGEF5, BEND4, POU3F2, SPATS2L, UNC5D, PAPOLG, ADAMTS15, MLH3, ARID1B, PEG10, IL13RA1, KPNA6, GCSAM, NRP2, KLHL9, CNNM1, LRATD2, CLMN, NKAIN2, C5orf24,
EBF1, DLG2, LSAMP, NXPH3, PDE7B, RLIM, RC3H1, ZNF518A, CCNT2, PURA, TET3, MAF, ARHGAP5, ACVR2B, PXDN, ZDHHC21, FBXO45, KIAA0513, GREM1, GDAP2, PEAK1, SHISA9, PAQR5, KCMF1, TNFSF15,
STAM2, WASF2, ENAH, HYCC2, HIC2, ZNF81, SMAD2, SBNO1, RBMS1, KCNN3, METTL8, CHTF8, MEGF9

Gene set: hsa-miR-4670-3p
Link: http://www.targetscan.org/cgi-bin/targetscan/vert_70/targetscan.cgi?mirg=hsa-miR-4670-3p
